Organism: Arabidopsis thaliana
Source: miEAA, miRBase Cluster precursor

microRNAs (2):
- ath-MIR394b
- ath-MIR835

microRNA set: chr1 28544454 28568928
